Organism: Caenorhabditis elegans
Source: WormEnrichr library PPI Hubs BioGRID 2018
Set type: interaction partners of the named gene

Genes (9):
Y39B6A.1, pbs-7, imb-2, emb-1, npp-8, mpk-1, rps-15, zyg-8, apc-11

Set: Y57A10A.24
